Organism: Rattus norvegicus
Source: Rat Genome Database disease ontology annotations
Evidence codes: IAGP association of genotype and phenotype; IEP expression pattern; IMP mutant phenotype; ISO sequence orthology

Genes annotated directly (26):
- Bche (butyrylcholinesterase): ISO from CTD PMID:15121994
- Bdnf (brain-derived neurotrophic factor): ISO from CTD PMID:16023256
- Cyp2d4 (cytochrome P450, family 2, subfamily d, polypeptide 4): ISO from CTD PMID:16835697
- Dync1h1 (dynein cytoplasmic 1 heavy chain 1): ISO from ClinVar PMID:25741868
- Fgf2 (fibroblast growth factor 2): ISO from CTD PMID:16023256
- Hbegf (heparin-binding EGF-like growth factor): ISO from CTD PMID:16023256
- Kcna1 (potassium voltage-gated channel subfamily A member 1): IAGP PMID:22206926
- Kcna1<Adms>: IAGP PMID:22206926
- Kcnj10 (potassium inwardly-rectifying channel, subfamily J, member 10): IEP PMID:23603404
- Lgi1 (leucine-rich, glioma inactivated 1): IMP PMID:30813600
- Lgi1<m1Kyo>: IMP PMID:30813600
- Lig1 (DNA ligase 1): IMP PMID:30813600
- Nefh (neurofilament heavy chain): ISO PMID:22509781
- Nes (nestin): ISO from CTD PMID:16137769
- Neu1 (neuraminidase 1): ISO from ClinVar
- Ngf (nerve growth factor): ISO from CTD PMID:16023256
- Ntf3 (neurotrophin 3): ISO from CTD PMID:16023256
- Oxt (oxytocin/neurophysin I prepropeptide): ISO from CTD PMID:4988877
- Pcdh19 (protocadherin 19): ISO from ClinVar
- Pomc (proopiomelanocortin): ISO from CTD PMID:4371370
- Ppp3ca (protein phosphatase 3 catalytic subunit alpha): ISO from ClinVar PMID:25741868
- Scn1a (sodium voltage-gated channel alpha subunit 1): ISO from ClinVar
- Scn2a (sodium voltage-gated channel alpha subunit 2): ISO from ClinVar PMID:12620097
- Snap25 (synaptosome associated protein 25): ISO from ClinVar PMID:25741868
- Stxbp1 (syntaxin binding protein 1): ISO from ClinVar PMID:28492532
- Zfp142 (zinc finger protein 142): ISO from ClinVar PMID:25741868

Disease: epilepsy with generalized tonic-clonic seizures
An adolescence-adult electroclinical syndrome starting in adolescence exhibiting generalized tonic-clonic seizures as the only seizure type.
Identifier: DOID:7725
Synonyms: cryptogenic tonic-clonic epilepsies; Cryptogenic Tonic Clonic Epilepsy; Epilepsy, Tonic-Clonic; Familial Tonic-Clonic Epilepsies; Familial Tonic Clonic Epilepsy; GENERALIZED TONIC-CLONIC SEIZURES
Parent terms: is a adolescence-adult electroclinical syndrome; is a generalized epilepsy
